# abnormal leukotriene level

Organism: Mus musculus
Source: Mouse Genome Informatics, Mammalian Phenotype annotations of single-gene genotypes

abnormal concentration of a family of mediators derived from arachidonic acid which normally stimulate smooth muscle contraction, increase vascular permeability, and may be chemoattractants for inflammatory cells

Genes whose perturbation gives this phenotype (1):
- Alox5ap (arachidonate 5-lipoxygenase activating protein): Alox5ap<tm1Jdm>/Alox5ap<tm1Jdm> PMID:9091585

Further genes annotated to more specific terms (5):
Alox5 Cyp4f18 Il10 Orai1 Ptges

Identifier: MP:0009813
Synonyms: abnormal leucotriene level
Parent terms: is a abnormal lipid level
Child terms with annotated genes: increased leukotriene level (1); decreased leukotriene level (5)
